Organism: Homo sapiens
Source: Probes & Drugs

Targets (10):
- ETV6 (ETS variant transcription factor 6): cellular pActivity 7.28
- BLK (BLK proto-oncogene, Src family tyrosine kinase): cellular pActivity 5.96
- DDR2 (discoidin domain receptor tyrosine kinase 2): biochemical pActivity 6.34
- DDR1 (discoidin domain receptor tyrosine kinase 1): biochemical pActivity 6.54; cellular pActivity 5.48
- BCR (BCR activator of RhoGEF and GTPase): cellular pActivity 6.85
- LCK (LCK proto-oncogene, Src family tyrosine kinase): cellular pActivity 6.22
- ABL1 (ABL proto-oncogene 1, non-receptor tyrosine kinase): biochemical pActivity 7.16
- SRC (SRC proto-oncogene, non-receptor tyrosine kinase): biochemical pActivity 7.05; cellular pActivity 6.7
- MAPK14 (mitogen-activated protein kinase 14): biochemical pActivity 7.21
- HCK (HCK proto-oncogene, Src family tyrosine kinase): cellular pActivity 6.01

Compound: CHMFL-ABL-053
